Organism: Homo sapiens
Source: Harmonizome dataset Pathway Commons Protein-Protein Interactions
Set type: interacting protein
Association: protein-protein associations from low-throughput or high-throughput protein-protein interaction data
Measurement: association by data aggregation

Genes (3):
- ENO1 (enolase 1)
- SOX2 (SRY-box transcription factor 2)
- SUFU (SUFU negative regulator of hedgehog signaling)

Gene list: GLIS3
GLIS family zinc finger 3. This gene is a member of the GLI-similar zinc finger protein family and encodes a nuclear protein with five C2H2-type zinc finger domains. This protein functions as both a repressor and activator of transcription and is specifically involved in the development of pancreatic beta cells, the thyroid, eye, liver and kidney. Mutations in this gene have been associated with neonatal diabetes and congenital hypothyroidism (NDH). Alternatively spliced variants that encode different protein isoforms have been described but the full-length nature of only two have been determined. [provided by RefSeq, Jul 2008] (NCBI Entrez Gene Database, 169792)
Link: http://www.ncbi.nlm.nih.gov/gene/169792
